positive regulation of telomere capping (GO:1904355)
Homo sapiens, miEAA, GO Annotations indirect mature

microRNAs (505):
hsa-let-7a-5p hsa-let-7b-5p hsa-let-7c-5p hsa-let-7d-5p hsa-let-7e-5p hsa-let-7f-5p hsa-let-7g-5p hsa-let-7i-5p hsa-miR-1-3p hsa-miR-101-3p hsa-miR-106a-3p hsa-miR-106a-5p hsa-miR-106b-5p hsa-miR-10a-5p hsa-miR-10b-5p hsa-miR-1182 hsa-miR-1183 hsa-miR-1200 hsa-miR-1207-5p hsa-miR-122-5p hsa-miR-1228-5p hsa-miR-1229-3p hsa-miR-124-3p hsa-miR-1244 hsa-miR-1245a
hsa-miR-1255a hsa-miR-1255b-5p hsa-miR-125a-5p hsa-miR-125b-1-3p hsa-miR-125b-5p hsa-miR-1268a hsa-miR-1268b hsa-miR-1272 hsa-miR-1273h-5p hsa-miR-1277-5p hsa-miR-1279 hsa-miR-128-3p hsa-miR-129-5p hsa-miR-1307-3p hsa-miR-130a-3p hsa-miR-130b-3p hsa-miR-132-3p hsa-miR-1321 hsa-miR-1322 hsa-miR-134-5p hsa-miR-138-5p hsa-miR-141-3p hsa-miR-142-3p hsa-miR-142-5p hsa-miR-143-3p
hsa-miR-143-5p hsa-miR-144-3p hsa-miR-146b-5p hsa-miR-1470 hsa-miR-148a-3p hsa-miR-149-3p hsa-miR-154-3p hsa-miR-155-5p hsa-miR-15b-5p hsa-miR-16-5p hsa-miR-17-5p hsa-miR-181a-5p hsa-miR-181b-2-3p hsa-miR-181b-3p hsa-miR-1827 hsa-miR-185-3p hsa-miR-186-3p hsa-miR-186-5p hsa-miR-18a-3p hsa-miR-18b-3p hsa-miR-1909-3p hsa-miR-1910-3p hsa-miR-196a-5p hsa-miR-196b-5p hsa-miR-197-3p
hsa-miR-1972 hsa-miR-198 hsa-miR-199a-3p hsa-miR-199b-3p hsa-miR-19a-3p hsa-miR-19b-3p hsa-miR-200a-3p hsa-miR-20a-5p hsa-miR-20b-5p hsa-miR-2110 hsa-miR-214-3p hsa-miR-215-3p hsa-miR-216a-3p hsa-miR-216b-5p hsa-miR-218-5p hsa-miR-221-3p hsa-miR-222-3p hsa-miR-2278 hsa-miR-24-3p hsa-miR-2467-3p hsa-miR-25-5p hsa-miR-26b-5p hsa-miR-28-5p hsa-miR-301a-3p hsa-miR-301b-3p
hsa-miR-302a-3p hsa-miR-302b-3p hsa-miR-302c-3p hsa-miR-302d-3p hsa-miR-302e hsa-miR-30a-5p hsa-miR-30b-3p hsa-miR-30c-1-3p hsa-miR-30c-2-3p hsa-miR-30e-5p hsa-miR-31-3p hsa-miR-3118 hsa-miR-3122 hsa-miR-3123 hsa-miR-3125 hsa-miR-3129-5p hsa-miR-3135b hsa-miR-3136-5p hsa-miR-3147 hsa-miR-3150a-3p hsa-miR-3150b-3p hsa-miR-3155a hsa-miR-3155b hsa-miR-3157-3p hsa-miR-3157-5p
hsa-miR-3178 hsa-miR-3183 hsa-miR-3185 hsa-miR-3190-5p hsa-miR-3194-3p hsa-miR-320a-3p hsa-miR-320b hsa-miR-324-3p hsa-miR-324-5p hsa-miR-329-3p hsa-miR-335-5p hsa-miR-339-5p hsa-miR-340-5p hsa-miR-342-3p hsa-miR-34a-5p hsa-miR-3605-5p hsa-miR-3609 hsa-miR-3612 hsa-miR-3613-3p hsa-miR-3614-3p hsa-miR-3616-5p hsa-miR-3652 hsa-miR-3666 hsa-miR-3681-3p hsa-miR-3689a-3p
hsa-miR-3689b-3p hsa-miR-3689c hsa-miR-3691-3p hsa-miR-371b-3p hsa-miR-372-3p hsa-miR-373-3p hsa-miR-375-3p hsa-miR-376a-3p hsa-miR-377-3p hsa-miR-377-5p hsa-miR-378a-3p hsa-miR-383-3p hsa-miR-3910 hsa-miR-3913-5p hsa-miR-3916 hsa-miR-3922-5p hsa-miR-3926 hsa-miR-3927-3p hsa-miR-3927-5p hsa-miR-3928-3p hsa-miR-3929 hsa-miR-3934-3p hsa-miR-3936 hsa-miR-3977 hsa-miR-423-3p
hsa-miR-4252 hsa-miR-4253 hsa-miR-4257 hsa-miR-4261 hsa-miR-4265 hsa-miR-4270 hsa-miR-4271 hsa-miR-4279 hsa-miR-4284 hsa-miR-4286 hsa-miR-4287 hsa-miR-4295 hsa-miR-4296 hsa-miR-4297 hsa-miR-4299 hsa-miR-4301 hsa-miR-4311 hsa-miR-4322 hsa-miR-4324 hsa-miR-4420 hsa-miR-4421 hsa-miR-4425 hsa-miR-4430 hsa-miR-4433a-3p hsa-miR-4438
hsa-miR-4439 hsa-miR-4441 hsa-miR-4450 hsa-miR-4451 hsa-miR-4452 hsa-miR-4458 hsa-miR-4466 hsa-miR-4469 hsa-miR-4478 hsa-miR-4484 hsa-miR-449b-3p hsa-miR-4500 hsa-miR-4505 hsa-miR-4509 hsa-miR-450a-1-3p hsa-miR-450a-2-3p hsa-miR-4513 hsa-miR-4514 hsa-miR-4517 hsa-miR-451a hsa-miR-4524a-3p hsa-miR-454-3p hsa-miR-454-5p hsa-miR-455-3p hsa-miR-4635
hsa-miR-4638-5p hsa-miR-4639-3p hsa-miR-4642 hsa-miR-4643 hsa-miR-4650-5p hsa-miR-4652-3p hsa-miR-4667-3p hsa-miR-4668-5p hsa-miR-4675 hsa-miR-4683 hsa-miR-4684-5p hsa-miR-4685-3p hsa-miR-4689 hsa-miR-4691-3p hsa-miR-4691-5p hsa-miR-4692 hsa-miR-4693-5p hsa-miR-4695-3p hsa-miR-4703-3p hsa-miR-4708-5p hsa-miR-4709-3p hsa-miR-4711-5p hsa-miR-4723-3p hsa-miR-4723-5p hsa-miR-4725-3p
hsa-miR-4728-5p hsa-miR-4731-5p hsa-miR-4732-5p hsa-miR-4739 hsa-miR-4741 hsa-miR-4756-5p hsa-miR-4761-3p hsa-miR-4763-3p hsa-miR-4768-3p hsa-miR-4770 hsa-miR-4778-5p hsa-miR-4784 hsa-miR-4786-5p hsa-miR-4789-3p hsa-miR-4789-5p hsa-miR-4795-5p hsa-miR-4796-3p hsa-miR-4803 hsa-miR-483-5p hsa-miR-484 hsa-miR-485-5p hsa-miR-487a-3p hsa-miR-490-3p hsa-miR-493-3p hsa-miR-494-3p
hsa-miR-498-5p hsa-miR-499a-3p hsa-miR-499b-3p hsa-miR-5000-5p hsa-miR-5003-5p hsa-miR-500b-3p hsa-miR-504-3p hsa-miR-505-3p hsa-miR-5089-5p hsa-miR-512-3p hsa-miR-513a-5p hsa-miR-5190 hsa-miR-5197-3p hsa-miR-519a-3p hsa-miR-519b-3p hsa-miR-519c-3p hsa-miR-519d-3p hsa-miR-520a-3p hsa-miR-520a-5p hsa-miR-520b-3p hsa-miR-520c-3p hsa-miR-520d-3p hsa-miR-520e-3p hsa-miR-520g-3p hsa-miR-520h
hsa-miR-525-5p hsa-miR-526b-3p hsa-miR-541-3p hsa-miR-541-5p hsa-miR-544b hsa-miR-548a-3p hsa-miR-548a-5p hsa-miR-548aa hsa-miR-548ab hsa-miR-548ac hsa-miR-548ad-5p hsa-miR-548ae-3p hsa-miR-548ae-5p hsa-miR-548ah-3p hsa-miR-548ah-5p hsa-miR-548aj-3p hsa-miR-548ak hsa-miR-548am-3p hsa-miR-548am-5p hsa-miR-548an hsa-miR-548ap-3p hsa-miR-548ap-5p hsa-miR-548aq-3p hsa-miR-548aq-5p hsa-miR-548ar-3p
hsa-miR-548ar-5p hsa-miR-548as-3p hsa-miR-548as-5p hsa-miR-548at-3p hsa-miR-548au-5p hsa-miR-548av-3p hsa-miR-548ay-3p hsa-miR-548ay-5p hsa-miR-548az-3p hsa-miR-548b-5p hsa-miR-548bb-3p hsa-miR-548bb-5p hsa-miR-548c-5p hsa-miR-548d-3p hsa-miR-548d-5p hsa-miR-548e-3p hsa-miR-548f-3p hsa-miR-548h-3p hsa-miR-548h-5p hsa-miR-548i hsa-miR-548j-3p hsa-miR-548j-5p hsa-miR-548o-5p hsa-miR-548s hsa-miR-548t-3p
hsa-miR-548w hsa-miR-548x-3p hsa-miR-548y hsa-miR-548z hsa-miR-550a-3p hsa-miR-555 hsa-miR-5581-5p hsa-miR-5582-5p hsa-miR-5589-5p hsa-miR-559 hsa-miR-5590-3p hsa-miR-5691 hsa-miR-5692a hsa-miR-5693 hsa-miR-5698 hsa-miR-5699-3p hsa-miR-570-3p hsa-miR-573 hsa-miR-5787 hsa-miR-584-5p hsa-miR-585-3p hsa-miR-586 hsa-miR-593-3p hsa-miR-602 hsa-miR-6073
hsa-miR-6077 hsa-miR-6085 hsa-miR-6086 hsa-miR-6088 hsa-miR-6089 hsa-miR-6134 hsa-miR-615-3p hsa-miR-619-5p hsa-miR-635 hsa-miR-6499-3p hsa-miR-6499-5p hsa-miR-650 hsa-miR-6506-5p hsa-miR-6507-5p hsa-miR-6510-5p hsa-miR-6511a-5p hsa-miR-6512-3p hsa-miR-6513-5p hsa-miR-6516-5p hsa-miR-653-3p hsa-miR-653-5p hsa-miR-654-5p hsa-miR-658 hsa-miR-660-3p hsa-miR-665
hsa-miR-668-3p hsa-miR-6720-5p hsa-miR-6722-3p hsa-miR-6731-5p hsa-miR-6732-3p hsa-miR-6734-3p hsa-miR-6741-3p hsa-miR-6746-5p hsa-miR-6748-5p hsa-miR-675-5p hsa-miR-6754-5p hsa-miR-6757-5p hsa-miR-6758-5p hsa-miR-6759-5p hsa-miR-6763-5p hsa-miR-6768-3p hsa-miR-6769b-3p hsa-miR-6771-3p hsa-miR-6773-3p hsa-miR-6774-5p hsa-miR-6777-3p hsa-miR-6779-5p hsa-miR-6780a-5p hsa-miR-6780b-5p hsa-miR-6782-3p
hsa-miR-6785-5p hsa-miR-6786-3p hsa-miR-6788-5p hsa-miR-6789-3p hsa-miR-6791-3p hsa-miR-6792-3p hsa-miR-6793-3p hsa-miR-6793-5p hsa-miR-6795-5p hsa-miR-6796-5p hsa-miR-6799-5p hsa-miR-6804-5p hsa-miR-6805-3p hsa-miR-6807-5p hsa-miR-6808-3p hsa-miR-6808-5p hsa-miR-6810-5p hsa-miR-6813-5p hsa-miR-6814-5p hsa-miR-6817-3p hsa-miR-6818-3p hsa-miR-6825-5p hsa-miR-6829-3p hsa-miR-6831-5p hsa-miR-6842-3p
hsa-miR-6845-3p hsa-miR-6846-3p hsa-miR-6849-3p hsa-miR-6853-5p hsa-miR-6855-3p hsa-miR-6856-5p hsa-miR-6857-3p hsa-miR-6857-5p hsa-miR-6858-5p hsa-miR-6859-3p hsa-miR-6859-5p hsa-miR-6862-5p hsa-miR-6867-3p hsa-miR-6869-5p hsa-miR-6870-5p hsa-miR-6873-3p hsa-miR-6873-5p hsa-miR-6879-3p hsa-miR-6883-3p hsa-miR-6883-5p hsa-miR-6884-5p hsa-miR-6887-3p hsa-miR-6887-5p hsa-miR-6888-5p hsa-miR-6893-5p
hsa-miR-6894-5p hsa-miR-6895-3p hsa-miR-7106-5p hsa-miR-7110-3p hsa-miR-7111-3p hsa-miR-7111-5p hsa-miR-7113-3p hsa-miR-7152-3p hsa-miR-7160-5p hsa-miR-7162-3p hsa-miR-744-5p hsa-miR-766-3p hsa-miR-769-5p hsa-miR-7846-3p hsa-miR-7854-3p hsa-miR-7973 hsa-miR-7977 hsa-miR-8062 hsa-miR-8079 hsa-miR-8080 hsa-miR-8085 hsa-miR-8485 hsa-miR-887-5p hsa-miR-889-5p hsa-miR-9-3p
hsa-miR-92a-3p hsa-miR-92b-3p hsa-miR-93-5p hsa-miR-940 hsa-miR-98-5p
